Organism: Mus musculus
Source: miEAA, GO Annotations indirect mature

microRNAs (1):
- mmu-miR-124-3p

microRNA set: positive regulation of hair cycle (GO:0042635)
